Organism: Homo sapiens
Source: Harmonizome dataset CCLE Cell Line Gene CNV Profiles (part 2 of 2)
Set type: cell line
Association: gene-cell line associations by copy number variation of gene across cell lines
Measurement: copy number variation by microarray

Low copy number, continued:
PHF1, CUTA, MIR5004, EVI5L, FLJ22184, LYPLA2P2, HLA-DOA, CXCR2, CXCR1, GPBAR1, AAMP, CATIP, TMBIM1, PNKD, HLA-DRA, BYSL, MED20, ARHGEF18, WBP4, SRSF3, RAB44, CDKN1A, ZNF557, MBD3L2, MBD3L3,
MBD3L4, MBD3L5, SAYSD1, FARSB, TNFSF14, C3, ETV7, SNAPC2, TGFBR3L, MYO1F, PXT1, MUC22, NFYA, TAF11, BLTP3A, FLJ25758, NDUFA11, VMAC, CAPS, TBC1D22B, TMEM217, C6orf89, SLC25A23, TUBB4A, SLC25A41,
VAV1, MCOLN1, DENND1C, CRB3, C6orf15, CDSN, BRD2, NRTN, PRR22, CATSPERD, MICOS13, ZNRF4, RPL36, HSD11B1L, LONP1, SAFB2, UNC5CL, FOXP4, TFEB, LINC00840, MAD1L1, MOCS1, LINC00951, KCNK17, HLA-DMB,
GLO1, KCNK5, LOC100131047, PEX11G, WDR46, PFDN6, RGL2, ILRUN, ITPR3, SYNGAP1, HLA-DQA2, CCL25, LRRC8E, CXCR2P1, RUFY4, ARPC2, DPP9, DPP9-AS1, USP49, TSBP1, BTNL2, LOC100128568, RANBP3, RFX2, LRG1,
PLIN4, TIPE1, MYDGF, MIR3925, KCNE4, CCDC140, MOGAT1, MCCD1, TNFSF9, CD70, TMIGD2, SHD, FSD1, MIR4747, MPND, UHRF1, BNIP5, STAP2, EBI3, LOC151484, GPR55, ANKRD24, SIRT6, CREB3L3, LOC151475,
CAB39, EPHA4, MDGA1, PLIN3, TICAM1, MIR7-3, MIR7-3HG, MICB, TINCR, MDC1, NRM, PPP1R18, C6orf136, DHX16, TUBB, ATAT1, FLOT1, IER3, SH3GL1, DUS3L, MIR4746, SFTA2, VARS2, MIR4640, DDR1,
GTF2H4, FAM167A, CCHCR1, KIF6, HLA-DMA, KDM4B, RPL37A, IGFBP5, TNS1, TNXA, CYP21A1P, CYP21A2, ATF6B, FKBPL, HCG23, HLA-DPB1, CCND3, SEMA6B, LOC100130539, CXCL12, SPATA3-AS1, PSMB8, TAP2, PSMB8-AS1, INSR,
ACSL3, SGPP2, CCNYL1, CRYGB, CRYGC, CRYGD, MIR4775, FZD5, METTL21A, PLEKHM3, IDH1-AS1, IDH1, CRYGA, HCG27, POU5F1, TCF19, HLA-C, MIR563, MYL1, RPE, MAP2K7, MAP2, ANKS1A, YJU2, ZFAND3,
ADGRE4P, MIR4462, PI16, MTCH1, ANKRD30BP3, MIR3156-1, RSU1P2, ZNF22-AS1, DEPP1, ZNF22, ARRDC5, OR13A1, FAM151B, MTRNR2L2, DHFR, CMYA5, ATP10B, ANKRD34B, GRM4, CHAF1A, MRPL44, SERPINE2, LOC646736, H3P6, ATIC,
FN1, PECR, LINC01963, TMEM169, XRCC5, FUT6, DNAH8, TENT2, TMEM72, OR12D2, OR11A1, OR14J1, OR5V1, OR12D3, OR10C1, TRIM27, LOC401242, LOC100129636, ZNF311, OR2W1, OR2B3, OR2J3, FBN3, TNP1, IGFBP2,
ZBTB35, PAX3, NCR3, TNF, LST1, LTB, LTA, MIR1236, C4B, DXO, WHR1, C4B_2, C4A, SNORD84, NFKBIL1, ATP6V1G2, AIF1, RPS23, ZCCHC9, LINC00841, MIR877, HLA-E, ABCF1, PPP1R10, GNL1,
MRPS18B, PRR3, PLIN5, BHMT, BHMT2, DMGDH, MIR5003, JMY, MIR5702, FASTKD2, FGD5-AS1, MRPS25, MIR4270, METTL6, SH3BP5-AS1, COL6A4P1, CAPN7, ANKRD28, SCG2, MIR943, SNORD82, SNORA75, SNORD20, B3GNT7, CREB1,
DDX39B, ATP6V1G2-DDX39B, SNORD117, SLC19A3, MFF, MIR5703, CCL20, C2orf72, PSMD1, HTR2B, TM4SF20, LOC644936, HLA-DPB2, SPZ1, ACADL, KANSL1L, LINC00471, MIR1471, COPS7B, NPPC, PDE6D, PTMA, TEX44, MIR548F2, PSORS1C3,
PTH2R, PNPLA1, ADCY10P1, ITM2C, ZKSCAN4, ZSCAN26, NKAPL, ZSCAN9, TOB2P1, ZSCAN31, RASSF4, PNPLA6, SAFB, SCAND3, GPX5, ZSCAN12, ZSCAN23, HDGFL2, PIKFYVE, WDFY1, AP1S3, FUT3, OR2H1, MAP2K2, MSH5-SAPCD1,
MSH5, LY6G6C, LY6G6E, LY6G6D, CLIC1, MPIG6B, DDAH2, LY6G6F, ABHD16A, VWA7, VARS1, SAPCD1, CFB, EHMT2, NELFE, SLC44A4, ZBTB12, C2, SNORD48, HSPA1B, SKIC2, NEU1, SNORD52, SNHG32, MIR4646,
APOM, LY6G5C, LY6G5B, CSNK2B, GPANK1, C6orf47, TNXB, ATP6AP1L, SDK2, ZNF391, ZNF204P, ZNF184, SCARNA18, MIR3977, TBCA, SCAMP1, IRS1, PTPRS, CPO, NR2C2, LOC100130451, TMEM167A, ZKSCAN3, COLQ, MIR4777,
HACL1, ARMC9, EAF1, CCDC174, NELFA, SCARNA22, HLA-B, NUCLEOLIN, LOC100507443, C2orf80, FUT5, SLC19A4P, COL4A3, CACTIN-AS1, TBXA2R, GIPC3, MIR637, DAPK3, ZFYVE16, THBS4, CACTIN, AGER, PPT2-EGFL8, AGPAT1, PBX2,
RNF5, PPT2, EGFL8, LOC100507547, PRRT1, GPSM3, TJP3, PIP5K1C, APBA3, MATK, MRPL54, RAX2, NMRK2, LANCL1, DOHH, MFSD12, TEKTIP1, HMG20B, ZNF165, ZSCAN12P1, OR2B6, H3C12, H2BC17, OR2B2, H2AC17,
ZKSCAN8, ZSCAN16, PGBD1, MSH3, RBSN, FGD2, VN1R10P, POM121L2, PRSS16, H4C9, LOC100270746, H2BC11, H2BC12, H2AC12, H2AC11, MIR3143, UNC80, BMS1, MIR5100, GNA15, S1PR4, NCLN, GABBR1, HLA-F, UBD,
HLA-G, LOC554223, HCG4, GPX6, FGD5, LSM3, VWC2L-IT1, GRIP2, TRIM40, TRIM10, TRIM15, HLA-L, TRIM26, RPP21, GLP1R, TLE6, MAS1L, GRIN2A, CUL3, HSPA1L, LSM2, HSPA1A, LINC00607, JAK1, ACOT12,
LINC01012, MIR2355, SMIM24, RPL32, SNORA7A, TMEM40, BTD, HLA-DOB, TRIM31, SH3BP5, POLR1H, PPP1R11, FAM194C, ACVR2B-AS1, XPC, SYK, MIR4776-2, MIR4776-1, AGFG1, DAW1, ACVR2B, NEU2, MSL3B, SPP2, HJURP,
ARL4C, MTX3, ECEL1, ALPP, ATCAY, ZFR2, FZR1, LOC100286922, SNORA38, BAG6, CELF5, H1-5, H2AC16, H4C13, H3C11, H3C10, LOC100131289, H2BC13, H2BC14, H2AC13, H2AC14, H4C11, H4C12, H2BC15, H2AC15,
HDAC11, AJAP1, ALOX5, NSD2, MIR4439, XRCC4, PLEKHJ1, MIR1227, AMH, MIR4321, TLE5, HLA-J, MOG, ZFP57, BARD1, VWC2L, NYAP2, DAAM2, SNORD32B, OR2H2, ZNF556, ZNF554, ZNF555, HOMER1, ZNF57,
ZNF77, HLA-DRB5, SMARCAL1, LHFPL2, ZBTB7A, RASGRF2, LMNB2, TIMM13, SPPL2B, LSM7, OAZ1, JSRP1, PEAK3, LINGO3, CHCHD4, GADD45B, SGTA, SLC39A3, DIRAS1, ZNF239, ZNF32-AS3, ZNF32-AS2, ZNF32-AS1, ZNF485, ZNF32,
ZNF487, CSGALNACT2, PSMB9, KAAG1, MRS2, ALDH5A1, NRSN1, GALNT15, HDGFL1, RNF39, IFITM4P, ALPI, ABT1, ZNF322, SPEN, GABARAPL2, TIGD1, CHRNG, CHRND, MIR5001, EIF4E2, SCARNA5, SNORC, SCARNA6, SAG,
SNORD37, EEF2, LINC01015, UGT1A1, NOTCH4, NMUR1, ECEL1P2, RHBDD1, CPS1-IT1, CPS1, PRRC2A, CHST5, NUP210, SLC16A14, SF3A2, UBXN6, THOP1, GNRHR, UBA6-DT, UBA6, TRIM39-RPP21, TRIM39, FXYD4, DNAJB3P, DIRC3,
TMEM72-AS1, PIAS4, TMPRSS9, FGD5P1, LINC00619, HNRNPA3P1, TNRC6B, ACOT13, TDP2, C6orf62, H3C8, H2BC10, H4C7, H4C6, H3C7, H2BC9, H2AC2P, H2AC4, CAND2, SLC17A4, SLC17A1, HLA-F-AS1, KCTD20, HMGN4, HCG11,
LOC285819, BTN1A1, BTN2A2, BTN3A2, HAPLN1, FAM133CP, BTN2A3P, CISD1, USP40, BTN3A3, EFHD1, TERF2IP, SPHKAP, KARS1, ADAT1, GIGYF2, KCNJ13, ATG16L1, EXOG, PRSS45P, TPD52, NOL7, RANBP9, SIRT5, LOC100130357,
TBC1D7, ERVFRD-1, SMIM13, RNF182, IZUMO4, STAP1, ZWINT, MIR3924, NBPF22P, IKZF2, EFNA2, FAM174C, HCP5, HCG26, CKMT2, WNT7A, LINC00620, TPRXL, GAMT, TPMT, NHLRC1, DAZAP1, AP3B1, RPS15, PCSK4,
REEP6, ADAMTSL5, H3C2, SLC17A2, H4C2, SLC17A3, TRIM38, C19orf25, H1-1, H4C1, H3C1, MBD3, MEX3D, APC2, CNN2, TAP1, GMNN, KIAA0319, TMEM43, RIPOR2, H4C8, H1-2, H2BC1, H2AC1, CMAHP,
SCGN, BTN3A1, TFAM, DGKD, NGEF, CRSP8P, HCG18, HCG17, RNF144B, AP3D1, LINC00240, HCG22, ELOVL2, TMEM14B, MAK, TMEM170B, CD83, MCUR1, MOB3A, FBXO36, SP140, PRL, ADAT3, SCAMP4, NBAT1,
SOX4, ID4, MIR548A1, RBM24, ARHGAP45, CCNH, ABCA7, SNORD138, COX7C, HNRNPF, UGT1A8, UGT1A9, UGT1A4, UGT1A5, UGT1A6, UGT1A7, UGT1A3, UGT1A10, COPS8, ACKR3, SSBP2, ATP5F1D, MIDN, MICA, CIRBP-AS1,
R3HDM4, CKMT2-AS1, NDUFS7, KDM1B, KIF13A, DEK, DOCK10, TMEM161B-DT, GRIN3B, TMEM259, WDR18, PLK5, UQCR11, MISP, PALM, MIR4745, CPNE5, AZU1, PTBP1, MIR3187, PLPPR3, PIK3CD-AS1, PIK3CD, MUM1, H1-3,
SNX16, MTRNR2L5, H1-6, H4C3, HFE, UBE2D1, IPMK, COL4A4, SCARNA27, EEF1E1, BLOC1S5, EEF1E1-BLOC1S5, PIP5K1P1, DAZL, DPH3, OXNAD1, DKK1, MKNK2, CSNK1G2-AS1, BTBD2, TMEM231, MBL2, LINC01023, EDIL3, FAM8A1,
TMEM14C, NUP153, GFOD1, ADGRE1, SLC6A6, NRN1, MIR9-2HG, MIR9-2, CENPC, TRIP12, HCG9, ST8SIA4, ABCA12, OR2J2, POLR2E, MIR4280, HLA-DQB2, GBX2, CFD, ELANE, PRTN3, MED16, SLC2A7, HULC, SLC35B3,
MIR583, GLRX, ARSK, RHOBTB3, GPR150, SPATA9, RFESD, LINC01554, CIRBP, POLRMT, HCN2, RNF126, FGF22, BSG, MIR4639, MYLIP, BTBD9, ERAP1, LIX1, ASB18, H3C6, DRC11, PPIAL4E, TLE2, EDN1,
LNPEP, TAMM41, INPP5D, SKIC3, TXNDC5, MIR3714, FAM217A, FAM50B, SERINC5, EIF1B, PLCL2, TFAP2A, TFAP2A-AS1, MIR5689, LINC00518, MIR3660, PRKG1-AS1, LOC100133050, PAK1IP1, CSNK1G2, RGMB, RGMB-AS1, SNRNP48, LOC100289230, RIOK2,
POLR1HASP, ENO1-AS1, SP110, ENO1, ABHD17A, KLF16, LOC100294145, PPP1R3G, CD24, A1CF, MIR3691, CCK, NFIC, GNA11, MIR885, BMP6, ASAH2B, SSR1, MREG, GPX4, ALPG, GPR157, MIR34A, SLC2A5, CA6,
RIOK1, RREB1, CAGE1, TIMP4, OXSM, LINC00692, NGLY1, PCSK1, CBARP, SNORA6, SNORA62, RPSA, CSRNP1, MOBP, XIRP1, PPIP5K2, MACIR, GIN1, WDR48, GORASP1, CCR8, TMEM161B, KISS1R, GZMM, GMPR,
CDC34, TPGS1, CIMAP1D, MADCAM1, GPLD1, CETN3, H2BC4, H2AC6, ERAP2, H2BC8, H2AC8, SLCO4C1, XYLB, PARGP1, PRSS56, ECI2, PRP4K, BRK1, FANCD2OS, LOC401052, CIDECP1, EMC3, FANCD2, BRPF1, OGG1,
CAMK1, TADA3, ARPC4, CPNE9, CIDEC, PRRT3-AS1, CRELD1, JAGN1, PRRT3, DIS3L2, IL17RE, RPL14, VHL, ZNF620, ZNF621, ZNF619, FAM174A, FAM81B, CHD1, DSP, GCM2, HIGD1A, RPP40, XCR1, PAM,
GHRLOS, GHRL, LINC00852, SLC25A38, RASA1, CYP8B1, KRABD1, PRLH, RAB17, LOC285847, FKBP5, EOMES, NCOA4, LINC01107, SUSD5, TOP2B, MIR4442, NR1D2, TUBB2B, LINC01011, LINC00691, TUBB2A, LOC100507194, NQO2, HTATSF1P2,
CAV3, RBM44, BPHL, RIPK1, TTC21A, CXCR6, NUDT12, MEF2C, LRRC3B, ARID3A, PRSS57, C2CD4C, MIR128-2, LOC100288123, MIR1909, REXO1, H4C4, H2BC6, CAST, POLR3G, MBLAC2, ENTPD3, VENTXP7, H4C5, H3C4,
H2BC7, H2AC7, SLCO6A1, LY86, EPM2AIP1, MSMB, AGAP7P, SS18L2, ZBTB47, NKTR, ACKR2, PDCD6IP, ADTRP, BTN2A1, DCLK3, HIVEP1, TCAIM, ZNF445, TEX56P, LHFPL4, ZNF35, ZNF660, ZNF197, SGO1-AS1, RPUSD3,
SGO1, IL17RC, MTMR14, KIAA1143, ZNF501, ZNF502, ZKSCAN7, UBP1, MKRN2OS, EXOSC7, CDCP1, CLEC3B, TSEN2, PP2D1, NR2F1, MIR2277, CCR9, SATB1, KLHL40, CCDC13-AS1, CCDC13, TMEM158, TRPM8, CCR1, DTNBP1,
CDYL, SEC13, LZTFL1, GPD1L, POMGNT2, ZNF662, LINC00606, CMC1, AZI2, CAP2, ASB1, ESPNL, LOC643387, SCLY, PER2, HES6, LOC151174, IFT54, FLJ43879, COL6A3, TMPPE, BICC1, HRH1, SLC6A1-AS1, FBXL2,
MIR4645, SERPINB9, SERPINB9P1, SERPINB6, THRB-AS1, MIR4792, CX3CR1, H1-4, TCF3, MKRN2, FSTL3, ARRDC3-AS1, ARRDC3, LYSMD3, LYZL4, PARG, SEC22C, SCN11A, SNRK-AS1, MIR138-1, SNRK, MIR564, TMEM42, TGM4, SCN10A,
ARPC4-TTLL3, TTLL3, KIF15, RAB5A, PTH1R, EIF1B-AS1, LIMD1, LIMD1-AS1, PRSS42P, RAD18, MIR4791, LARS2-AS1, CCR3, CCR2, CCR5, TRANK1, CCRL2, SLC6A20, SSUH2, LOC100506207, ZNF860, OGDHL, C10orf53, DYNC1LI1, CMTM6,
TATDN2, MIR551A, ABHD5, MIR4251, PRDM16-DT, ACTRT2, KLHL30, ILKAP, MIR2467, CRTAP, SACM1L, ALS2CL, CRIPTO, PRSS50, LOC100132146, H3C3, H2BC3, LRRC2, H2BC5, PRSS46P, LINC00312, PLPP2, CCR4, NRADDP, NKIRAS1,
ENTPD3-AS1, CCDC12, RPL15, VAMP3, RFTN1, APRG1, NEK10, KCNH5, ZEB1-AS1, SLC45A1, TOPAZ1, MIR4441, THUMPD3-AS1, SETD5, ZDHHC3, EFHB, C6orf52, NR2F1-AS1, MYL3, LOC339862, SYCP2L, HLA-DQA1, HHATL, THAP3, PHF13,
RTP3, CNOT10, STT3B, CMTM8, SLC22A13, GASK1A, OXSR1, ELOVL2-AS1, MIR4269, SERPINB1, TPRG1L, WRAP73, TWIST2, SLC6A1, TMIE, OXTR, KAT2B, TMEM201, PXDC1, DNAJC11, SPMAP2, NBEAL2, UBE2E1, UTS2, H6PD,
GOLGA4, KIF9, MAPK8, MIR4294, RPL13AP5, LRRC18, PGBD3, SLC18A3, DRGX, C10orf71, THUMPD3, DNER, STAC, SLC4A7, KCNH8, TMEM273, FAM170B, VSTM4, MYD88, MIR26A1, PP14571, MIR149, RNPEPL1, PLCD1, VILL,
SMIM1, GFOD3P, LINC01134, LINC01346, LRRC47, C1orf174, TAS1R1, GCNT2, OSBPL10-AS1, LY86-AS1, ONECUT3, MGC16025, PID1, WRNIP1, LYRM4, DFFB, LOC284661, RASGEF1A, UBE2F, TTC34, MMEL1, RAMP1, TRIM71, VCAN, IP6K3,
POU5F2, LINC01600, SPSB1, MLH1, TNFRSF9, LRRFIP2, LOC150935, ERCC6, PARK7, CAMP, MIR4443, CDC25A, SPINK8, NME6, TREX1, ZNF589, CCDC51, PLXNB1, TMA7, ATRIP, FAM170B-AS1, FER, F13A1, NEDD9, ACAA1,
LARS2, DLEC1, DUSP28, CAPN10, AGXT, MAB21L4, LOC200772, LTF, FOXC1, CCDC27, PTPN23, CSPG5, GDF10, KLHL18, SETD2, MEGF6, ARHGEF16, UBE2F-SCLY, MIR4440, LINC00693, ZCWPW2, E2F3, MIER2, PER3, KIF9-AS1,
ERRFI1, WDFY4, RAB9BP1, APEH, MST1, GPC1, GPR35, MIR4793, UCN2, SHISA5, IP6K2, MDFI, NOL9, PLEKHG5, TNFRSF25, ELP6, DALRD3, WDR6, MIR425, NDUFAF3, MIR191, IMPDH2, P4HTM, ATP2B2, HES2,
ESPN, MIR4252, STK25, GDF2, SLF1, SLC6A11, CDHR4, RNF123, AMIGO3, GMPPB, INKA1, MIR5193, UBA7, COPS9, MST1R, MON1A, CAMKV, LRFN2, ZEB1, GPR62, RRP9, PCBP4, ACY1, ABHD14A, PARP3,
ABHD14B, RPL29, LMCD1, RBM15B, MANF, ARPP21, ABHD14A-ACY1, IQCF5, IQCF1, IQCF2, PHACTR1, VIPR1, SH3BP4, MIR4689, MBOAT1, SEPTIN2, STK11, BOK, ZBTB48, IRF4, VGLL4, SLC25A20, LINC00696, PRKAR2A, OR6B2,
OR6B3, PRR21, MIR1226, MIR711, COL7A1, UQCRC1, BSN-DT, BSN, FBXW12, HUS1B, POC1A, ANO7, MTERF4, RPL22, RNF207, GPR153, HES3, TMEM89, SLC26A6, CELSR3, MYRIP, CEP104, PDCD1, RTP5, TRAIP,
EFNA5, FOXQ1, FOXF2, MLPH, OTOS, MIR4272, SBNO2, NEU4, IP6K1, HDLBP, THRB, MIR3136, RBM5-AS1, RBM5, NAA80, HYAL3, IFRD2, CSTF2T, GNAI2, LSMEM2, SEMA3B, DCAF1, GRM2, IQCF6, IQCF4P,
IQCF3, QARS, PJA2, CIMIP7, FYCO1, SP140L, THAP4, ATG4B, ATP8B3, MIRLET7G, ALAS1, TWF2, TLR9, PPM1M, UBA3, KLHL21, ANO10, ARIH2OS, PPARG, ARIH2, MIR4786, DUSP7, DHX30, ARL6IP5, CTNNB1,
PPP1R7, ICMT, CHRNA6, THAP1, MIR4469, PFKFB4, RERE, POTEA, FBLN2, GAL3ST2, CMTM7, ZNF488, SHQ1, CLASP2, WNT5A, ADGRV1, SYN2, STIMATE-MUSTN1, STIMATE, MUSTN1, TMF1, SLC38A3, GNAT1, SEMA3F, TUSC2,
HYAL2, IHO1, PROK2, GPR27, USP19, ZMYND10, NPRL2, CYB561D2, TMEM115, CCDC71, LAMB2, LAMB2P1, KLHDC8B, NICN1, RASSF1, MIR4417, AMT, TCTA, QRICH1, GPX1, D2HGDH, MIR3938, CLSTN1, RIGI, RAD54L2,
LMOD3, ACTR8, SELENOK, LINC00922, MIR605, AQP12B, AQP12A, KAT6A, NCKIPSD, SMARCC1, RNF170, LRTM1, TP73, ACO1, KBTBD8, KCNAB2, TCAF1, SNORD19, SNORD69, SNORD19B, NEK4, SPCS1, GXYLT2, DAG1, HLA-DRB6,
DKK4, VDAC3, C3orf62, MIR4271, ELL2, FBXL17, CTAGE15, HYAL1, C3orf18, HEMK1, FNTA, TEX264, HOOK3, CHD5, SHC2, MIR4787, ING5, DTYMK, TASOR, HGSNAT, AGAP6, RBM6, MIR135A1, GLYCTK, LINC00870,
DENND6A, ARHGEF3-AS1, ASB14, ARF4, UBE2E2, IL17RB, NDUFA10, SMIM19, ANKMY1, HLA-A, GADL1, SEMA3G, TNNC1, CACNA2D3-AS1, ESRG, APPL1, LRRFIP1, ITIH1, GLT8D1, GNL3, LOC154761, NT5DC2, UQCC5, NISCH, RAF1,
STAB1, CHRNB3, CISH, ERC2-IT1, POLB, AP3M2, FARP2, USP4, ITIH4, POMK, ACOT7, WDR82, PDE12, SLMAP, BHLHE40, KIF1A, RFT1, EXOC2, SLC20A2, RET, PRKCD, POU1F1, CHMP2B, MIR4795, DCP1A,
DNASE1L3, EBLN2, SNTN, MAPKAPK3, MIR486-1, NKX6-3, PLAT, GRM8, PSMD6, PSMD6-AS2, ITIH3, DNAH1, HESX1, CNTN4-AS2, DNAH12, MIR4790, EDEM1, BHLHE40-AS1, MIR1284, EIF4E3, HTR1F

Gene list: SNU1214
cell line derived from upper_aerodigestive_tract (Cancer Cell Line Encyclopedia)
